Set: digestive tract development (GO:0048565)
Species: Caenorhabditis elegans
Database: WormEnrichr library GO Biological Process GeneRIF
Set type: genes linked to the term through PubMed papers that mention both

Genes (24):
- mdl-1 (Mad-like protein 1)
- mxl-2 (Max-like protein homolog 2)
- cebp-1 (CCAAT/enhancer-binding protein homolog 1)
- atg-18 (Autophagy-related protein 18)
- skr-1 (Skp1-related protein)
- nipi-3 (Protein nipi-3)
- vpr-1 (Major sperm protein)
- cdc-25.2 (M-phase inducer phosphatase;M-phase inducer phosphatase cdc-25.2)
- elt-2 (Transcription factor elt-2)
- daf-16 (Forkhead box protein O)
- sma-5 (Mitogen-activated protein kinase sma-5;Protein kinase domain-containing protein)
- mml-1 (BHLH domain-containing protein;Protein WBSCR14 homolog)
- skn-1 (BZIP domain-containing protein;Protein skinhead-1)
- mxl-1 (Max-like protein 1)
- cnnm-3 (Metal transporter cnnm-3)
- lin-23 (F-box domain-containing protein;F-box/WD repeat-containing protein lin-23)
- wdr-23 (DDB1- and CUL4-associated factor 11 homolog)
- rict-1 (RICTOR_N domain-containing protein;Rapamycin-insensitive companion of mTOR domain-containing protein)
- cnnm-1 (Metal transporter cnnm-1)
- ins-11 (B-chain-like peptide)
- med-1 (GATA-type domain-containing protein)
- elt-7 (Transcription factor elt-7)
- aak-2 (5'-AMP-activated protein kinase catalytic subunit alpha-2)
- med-2 (GATA-type domain-containing protein)
